Therapeutic Target Database, literature-reported target

Drugs by highest clinical status
Investigative: PMID20684608C35 (inhibitor)

Function: The core of this pathway is composed of a kinase cascade wherein STK3/MST2 and STK4/MST1, in complex with its regulatory protein SAV1, phosphorylates and activates LATS1/2 in complex with its regulatory protein MOB1, which in turn phosphorylates and inactivates YAP1 oncoprotein and WWTR1/TAZ. Phosphorylation of YAP1 by LATS2 inhibits its translocation into the nucleus to regulate cellular genes important for cell proliferation, cell death, and cell migration. Acts as a tumor suppressor which plays a critical role in centrosome duplication, maintenance of mitotic fidelity and genomic stability. Negatively regulates G1/S transition by down-regulating cyclin E/CDK2 kinase activity. Negative regulator of the androgen receptor. Phosphorylates SNAI1 in the nucleus leading to its nuclear retention and stabilization, which enhances its epithelial-mesenchymal transition and tumor cell invasion/migration activities. This tumor-promoting activity is independent of its effects upon YAP1 or WWTR1/TAZ. Negative regulator of YAP1 in the Hippo signaling pathway that plays a pivotal role in organ size control and tumor suppression by restricting proliferation and promoting apoptosis.
EC number: EC 2.7.11.1
Class: Kinase
Synonyms: Warts-like kinase; Serine/threonine-protein kinase kpm; Serine/threonine-protein kinase LATS2; Kinase phosphorylated during mitosis protein; KPM
Gene: LATS2
Target: Large tumor suppressor homolog 2 (LATS2)
